Gene list: PMC6330361-mmc3.xlsx-Th17 Vs Thp Up At 24h-Proteins Detected As Differentially Expressed Between Th17 And Thp And Up-Regulated In Th17 When Compared To Thp At 24H
Species: Homo sapiens
Database: Enrichr library Rummagene signatures
Study: PMC6330361
Set type: gene sets mined from supplementary tables of open-access papers
Resource: https://rummagene.com/

Labelled up (1114):
AAMP, AAR2, AARS1, AARSD1, AATF, ABCB10, ABCD3, ABCF2, ABCF2-H2BK1, ABCF3, ABT1, ACACA, ACAT2, ACBD5, ACBD6, ACLY, ACOT7, ACOX1, ACSL1, ACSL3, ACSL4, ACTR8, AFM, AGFG1, AGGF1,
AGPS, AHR, AHSA1, AHSG, AK6, AKAP1, ALDH18A1, ALG1, ALG1L2, ALG5, ALG8, ALKBH6, ANAPC1, ANAPC5, ANAPC7, ANKHD1, ANKHD1-EIF4EBP3, ANKLE2, ANKRD17, AP1M2, APOA2, APOC3, APOD, APOH, APOL1,
APOL2, ARFIP2, ARL1, ARL6IP1, ARL8B, ARMC6, ARMCX3, ART4, ASF1B, ASNS, ATAD2, ATAD3A, ATAD3B, ATAD3C, ATL2, ATP13A1, ATP1A1, ATP1B1, ATP1B3, ATP2A2, ATP6AP1, ATP6AP2, ATP6V0A2, ATP6V0D1, ATXN2,
ATXN2L, AUP1, B2M, B3GALT6, BACH2, BAG6, BASP1, BAZ1A, BAZ1B, BCAT1, BCCIP, BCL2L1, BCLAF1, BMS1, BOP1, BPNT2, BRD2, BRIX1, BSG, BTAF1, BTF3, BTLA, BUD23, BYSL, BZW1,
BZW2, CAD, CALR, CAMSAP2, CANX, CAPRIN1, CARMIL1, CBX6, CCDC137, CCDC47, CCDC59, CCDC86, CCL20, CCNL2, CCNT1, CD109, CD2, CD200, CD226, CD40LG, CD44, CD63, CD74, CD82, CDC123,
CDC27, CDC34, CDC73, CDCA7L, CDK2, CDK4, CDK5RAP2, CDK6, CDK7, CDKAL1, CEBPG, CEBPZ, CELF1, CENPF, CEP170, CERS2, CERT1, CGAS, CHAC2, CHAF1B, CHCHD1, CHD1, CHD4, CHD7, CHD8,
CHEK1, CHORDC1, CLASP1, CLCC1, CLIC4, CLK3, CLNS1A, CLPB, CLPTM1, CLPX, CLUH, CMSS1, CNOT12, COA7, COIL, COLGALT1, COX17, CRELD2, CSDE1, CSNK1D, CSNK1E, CTPS1, CTTN, CTU1, CUL1,
CWC22, CWC25, CYB5A, CYP51A1, DAP3, DCAF1, DCAF13, DCP1A, DCTPP1, DCUN1D5, DDX10, DDX18, DDX20, DDX21, DDX24, DDX27, DDX28, DDX31, DDX3X, DDX41, DDX47, DDX49, DDX5, DDX50, DDX51,
DDX52, DDX54, DDX55, DDX56, DEGS1, DERL1, DERL2, DESI1, DHCR24, DHCR7, DHFR, DHFR2, DHODH, DHPS, DHX30, DHX33, DHX36, DHX37, DHX9, DIMT1, DIP2B, DIS3, DNAAF5, DNAH17, DNAJA1,
DNAJA3, DNAJA4, DNAJB11, DNAJB12, DNAJB6, DNAJC1, DNAJC10, DNAJC2, DNAJC21, DNAJC3, DNAJC7, DNMT1, DNMT3A, DNTTIP2, DOHH, DTD1, DUS3L, DUT, EAPP, EBNA1BP2, EBP, ECD, ECE1, ECPAS, ECSIT,
EDC3, EED, EEF1A2, EEF1B2, EEF1G, EEF2, EHD4, EHMT2, EIF1, EIF2A, EIF4A1, EIF4B, EIF4EBP1, EIF4G2, EIF4G3, EIF5B, ELAC2, ELL, ELOA, ELOVL1, ELOVL5, EMC1, EMC10, EMC2, EMC3,
EMC7, EMG1, EPRS1, ERAL1, ERG28, ERGIC3, ERLIN1, ESF1, ETF1, ETNK1, EXD2, EXOSC9, EYA3, EZH2, FABP5, FABP5P3, FAM241A, FAM241B, FAM3C, FANCI, FAR1, FASN, FASTKD2, FASTKD4, FASTKD5,
FBXL6, FBXO28, FBXW11, FDFT1, FDPS, FDX1, FHL3, FHOD1, FKBP11, FKBP4, FNDC3A, FOSL2, FOXK2, FOXP3, FSCN1, FTSJ3, FUNDC2, FXR2, G3BP1, G3BP2, GABARAPL2, GADD45GIP1, GALNT2, GART, GBP1,
GBP2, GBP3, GCLM, GEMIN4, GEMIN5, GFM1, GFPT1, GID8, GIGYF2, GLS, GNA11, GNG8, GNL2, GNL3, GNL3L, GOLGA2, GOLM2, GOLT1B, GOSR1, GPAT4, GPATCH4, GPHN, GPR171, GRAMD1A, GRPEL1,
GRSF1, GRWD1, GSPT1, GTF3C1, GTF3C2, GTF3C3, GTF3C5, GTPBP10, GTPBP4, HACL2, HAT1, HAX1, HCCS, HDLBP, HEATR1, HELLS, HEXIM1, HIGD1A, HIGD2A, HIGD2B, HK2, HM13, HMGCS1, HNRNPA1, HNRNPA1L2,
HNRNPA1L3, HNRNPAB, HNRNPDL, HPDL, HPX, HSBP1, HSD17B12, HSD17B7, HSP90AA1, HSP90AA4P, HSP90AB1, HSP90AB3P, HSP90B1, HSP90B2P, HSPA13, HSPA5, HSPA8, HSPA9, HSPBP1, HSPD1, HSPH1, HUWE1, HYOU1, IARS1, ICAM2,
ICOS, IDE, IER3IP1, IFI44, IFIT2, IFRD2, IKZF3, IKZF4, IL2RG, IMP3, IMP4, IMPDH2, INO80B, INTS11, IPO11, IPO4, IPO5, IPO7, IREB2, IRF4, IRF8, IRGQ, ISCA1, ISY1, ISY1-RAB43,
IVNS1ABP, JAK3, JAML, JMJD6, JUNB, JUND, KCTD10, KCTD5, KDELR1, KDSR, KIF15, KIF21A, KLC2, KLF16, KNOP1, KPNA2, KPNA3, KPNA4, KPNA6, KRR1, LARP1, LARP4, LARP4B, LEMD3, LEO1,
LETM1, LIG1, LLGL1, LMAN1, LMNA, LONP1, LPCAT1, LRG1, LRPAP1, LRPPRC, LRRC41, LRRC58, LRRC59, LRRC8C, LSG1, LSM14B, LTB, LTV1, LUC7L, LYAR, MACROD1, MAD2L1, MAFG, MAK16, MALSU1,
MALT1, MAN2A1, MAN2B1, MANF, MAP4K5, MARCHF5, MARS2, MAT2A, MATR3, MCAT, MCL1, MCM2, MCM3, MCM4, MCM5, MCM6, MCM7, MCMBP, MDC1, MED19, MED23, METAP2, METTL1, METTL15, METTL15P1,
MGAT2, MIB1, MINPP1, MKI67, MLF2, MLH1, MMGT1, MORF4L1, MORF4L2, MPHOSPH10, MRFAP1, MRFAP1L1, MRM1, MRPL1, MRPL10, MRPL11, MRPL12, MRPL14, MRPL15, MRPL17, MRPL19, MRPL21, MRPL22, MRPL27, MRPL28,
MRPL3, MRPL32, MRPL33, MRPL34, MRPL37, MRPL39, MRPL4, MRPL41, MRPL43, MRPL44, MRPL45, MRPL47, MRPL48, MRPL49, MRPL50, MRPL55, MRPL57, MRPL9, MRPS14, MRPS16, MRPS17, MRPS18A, MRPS18B, MRPS2, MRPS22,
MRPS23, MRPS24, MRPS25, MRPS26, MRPS27, MRPS28, MRPS31, MRPS34, MRPS35, MRPS5, MRPS6, MRPS7, MRPS9, MRRF, MRTO4, MSH6, MSMO1, MTFP1, MTHFD1L, MTHFD2, MTPAP, MTREX, MTX1, MVD, MVK,
MYBBP1A, MYOF, NAA15, NAA25, NAA50, NAB2, NABP2, NACA, NAF1, NAMPT, NAP1L1, NAT10, NCAPD2, NCBP2AS2, NCDN, NCLN, NCOA3, NDFIP1, NDUFAF1, NEMF, NEMP1, NFKB2, NFU1, NGDN, NIFK,
NIP7, NKRF, NLN, NMD3, NME1, NME1-NME2, NME2, NME2P1, NOAZFP, NOB1, NOC2L, NOC3L, NOC4L, NOL10, NOL11, NOL12, NOL6, NOL7, NOL8, NOLC1, NOM1, NOP14, NOP16, NOP2, NOP53,
NOP9, NPM1, NPM3, NRDC, NSA2, NSD2, NSDHL, NSUN4, NUCB1, NUCLEOLIN, NUDC, NUDT9, NUFIP2, NUP153, NUP188, NVL, OAT, OGFOD1, OGT, ORM1, ORM2, ORMDL1, ORMDL2, OTUD4, OXA1L,
P4HA1, P4HB, PABPC1, PABPC3, PABPC4, PAF1, PAGR1, PAICS, PAK1IP1, PALM2AKAP2, PAM16, PANK3, PAPOLG, PARL, PARN, PASK, PATL1, PAXIP1, PC, PCF11, PCLAF, PCNA, PDCD11, PDCD2, PDCD2L,
PDIA4, PDIA5, PDIA6, PDXDC1, PDXDC2P, PELO, PES1, PEX14, PFAS, PFKFB3, PFKM, PFKP, PGAM5, PGRMC1, PHB1, PHB2, PHF6, PHF8, PHGDH, PI4K2A, PINX1, PIP5K1A, PISD, PLS1, PMPCB,
PNN, PNO1, PNPLA6, PNPT1, POFUT1, POLA1, POLA2, POLD1, POLD2, POLD3, POLDIP2, POLR1A, POLR1B, POLR1C, POLR1E, POLR1F, POLR1G, POLR2H, POM121, POM121B, POM121C, POMP, POP1, PPAN, PPAN-P2RY11,
PPIF, PPP1CC, PPP1R10, PPP2R1B, PPTC7, PRDX4, PREPL, PRIM1, PRIM2, PRMT1, PRMT3, PRNP, PRORP, PRPF3, PRR3, PRRC2C, PSAP, PSAT1, PSMB5, PSMB6, PSMB7, PSME3, PTCD3, PTGES3L-AARSD1, PTRH1,
PTRH2, PUM3, PUS7, PVR, PWP1, PWP2, PYCR1, PYCR2, QPCTL, QSOX2, QTRT2, RAB27A, RABGEF1, RABGGTB, RAD18, RALBP1, RANBP2, RANBP6, RANBP9, RANGAP1, RARS1, RB1, RBBP6, RBIS, RBM19,
RBM25, RBM28, RBM3, RBM34, RBM6, RBPJ, RCL1, RCN1, RDH11, RDX, RECQL5, REL, REXO4, RFC4, RFT1, RFTN1, RHOT2, RIF1, RING1, RIOK1, RIOK2, RIOX2, RMDN3, RMI2, ROMO1,
RPAP3, RPF1, RPF2, RPL13, RPL13A, RPL15, RPL18, RPL19, RPL22L1, RPL26, RPL26L1, RPL27, RPL28, RPL29, RPL3, RPL34, RPL35A, RPL36A, RPL37A, RPL37AP8, RPL6, RPL7, RPL7L1, RPL8, RPL9,
RPP25L, RPP30, RPS16, RPS19BP1, RPS23, RPS25, RPS27, RPS6, RPS7, RPS9, RRBP1, RRM1, RRM2, RRP1, RRP12, RRP15, RRP1B, RRP36, RRP7A, RRP7BP, RRP9, RRS1, RSL1D1, RSL24D1, RUNX3,
RYBP, SAMD1, SAMSN1, SCAMP3, SCO2, SCRIB, SDAD1, SDF2L1, SEC11C, SEC23B, SEC24D, SEC61A1, SEC61B, SEC62, SEC63, SEL1L, SELENOI, SEMA7A, SENP3, SEPTIN4, SERBP1, SERF2, SERINC1, SERPINB2, SERPING1,
SERPINH1, SESN2, SFXN4, SGPL1, SH2D2A, SHKBP1, SHMT2, SIRT1, SIRT6, SLAIN1, SLAMF1, SLBP, SLC16A1, SLC1A5, SLC25A10, SLC25A19, SLC25A32, SLC25A33, SLC27A4, SLC29A1, SLC2A1, SLC30A5, SLC33A1, SLC35B2, SLC38A1,
SLC38A5, SLC3A2, SLC4A7, SLC7A5, SLIRP, SLX9, SMARCA4, SMARCA5, SMARCAD1, SMC2, SMC4, SMG9, SMIM12, SMN1, SMN2, SND1, SNX17, SOAT1, SON, SPART, SPEN, SPOUT1, SPTLC1, SPTY2D1, SQSTM1,
SRCAP, SRFBP1, SRM, SRPK1, SRPRA, SRPRB, SRRM2, SSNA1, STAU1, STOML2, STT3A, STUB1, STX12, SURF6, SUZ12, SYAP1, SYF2, SYNGR2, SYVN1, TACC1, TAGAP, TANGO6, TAP1, TARS1, TBL2,
TBL3, TCAF2, TCAF2C, TCF25, TDP2, TELO2, TENT4B, TFAP4, TFB1M, TFB2M, TFDP1, TFDP3, TFRC, TGFB1, TGS1, THADA, TIMM17A, TIMM21, TIMM44, TIMM50, TIMM8B, TIMMDC1, TJAP1, TK1, TM9SF2,
TMED3, TMEM126B, TMEM128, TMEM165, TMEM167A, TMEM214, TMEM33, TMEM41A, TMEM70, TMEM97, TMUB1, TMX2, TNF, TNFAIP3, TNFAIP8, TNFRSF4, TNFSF14, TNPO3, TOE1, TOMM20, TOMM22, TOMM34, TOMM40, TOMM5, TOMM6,
TOMM7, TOP1, TOP3A, TOPBP1, TOR1AIP2, TOR1B, TOX4, TP53I11, TPT1, TPT1P8, TPTEP2-CSNK1E, TRABD, TRAF1, TRAP1, TRIP11, TRIP6, TRMT1, TRMT10C, TRMT11, TRMT112, TRMT5, TSFM, TSLIG3A, TSPAN14, TSPYL1,
TSPYL6, TSR1, TSR3, TTC27, TTC4, TTF2, TTI1, TTI2, TTR, TUBA1C, TXLNA, TXLNG, TXNDC5, TYMS, UBAP2, UBAP2L, UBE2S, UBE2T, UBE4A, UBIAD1, UBR5, UBXN4, UGDH, UHRF1, UNG,
UPF1, URB1, URB2, USP36, UTP11, UTP14A, UTP14C, UTP18, UTP20, UTP25, UTP3, UTP4, UTP6, VDR, VMA12, VMA21, VMP1, VSIR, WARS1, WDHD1, WDR12, WDR3, WDR36, WDR4, WDR43,
WDR46, WDR55, WDR6, WDR74, WDR75, XPO5, XTBD1, YARS2, YBX1, YBX3, YIF1A, YIPF3, YJU2, YME1L1, YRDC, YTHDF2, YTHDF3, ZBTB11, ZBTB21, ZBTB7A, ZC3H8, ZCCHC3, ZCCHC9, ZDHHC13, ZEB1,
ZFAND5, ZFP36L1, ZFR, ZHX2, ZMPSTE24, ZNF326, ZNF593, ZNF598, ZNHIT2, ZNHIT3, ZNHIT6, ZNRD2, ZPR1, ZW10
